decreased thymocyte number
Rattus norvegicus, Rat Genome Database, Mammalian Phenotype annotations

fewer than expected number of immature T cells located in the thymus

Identifier: MP:0000715
Synonyms: reduced thymocyte number
Parent terms: is a abnormal thymus morphology; is a decreased T cell number

Genes whose perturbation gives this phenotype (3):
- Il2rg (interleukin 2 receptor subunit gamma): PMID:29688994
- Pon1 (paraoxonase 1): PMID:30262871
- Rag1 (recombination activating 1): PMID:29688994
